# increased interferon-gamma secretion

Organism: Mus musculus
Source: Mouse Genome Informatics, Mammalian Phenotype annotations of single-gene genotypes

increase in the production or release of the major interferon produced by mitogenically or antigenically stimulated lymphocytes that is involved in immunoregulation

Genes whose perturbation gives this phenotype (123):
- Efs (embryonal Fyn-associated substrate): Efs<tm1Kale>/Efs<tm1Kale> PMID:16314525
- 5730403I07Rik (RIKEN cDNA 5730403I07 gene): 5730403I07Rik<em8Gpt>/5730403I07Rik<em8Gpt> PMID:36038289
- Dusp10 (dual specificity phosphatase 10): Dusp10<tm1Flv>/Dusp10<tm1Flv> PMID:15306813
- Birc2 (baculoviral IAP repeat-containing 2): Birc2<tm2.1Jda>/Birc2<tm2.1Jda> PMID:23799077
- Gpr15 (G protein-coupled receptor 15): Gpr15<tm1.1Litt>/Gpr15<tm1.1Litt> PMID:23661644
- Nfkbid (nuclear factor of kappa light polypeptide gene enhancer in B cells inhibitor, delta): Nfkbid<tm1Ktak>/Nfkbid<tm1Ktak> PMID:16413922
- Lat2 (linker for activation of T cells family, member 2): Lat2<tm3.1Wz>/Lat2<tm3.1Wz> PMID:22308309; Lat2<tm1Wz>/Lat2<tm1Wz> PMID:22308309
- Marco (macrophage receptor with collagenous structure): Marco<tm1Spt>/Marco<tm1Spt> PMID:23840879
- Birc3 (baculoviral IAP repeat-containing 3): Birc3<tm1Jda>/Birc3<tm1Jda> PMID:23799077
- Adamts14 (ADAM metallopeptidase with thrombospondin type 1 motif 14): Adamts14<Gt(511E11)Cmhd>/Adamts14<Gt(511E11)Cmhd> PMID:29649548
- Zc3h12a (zinc finger CCCH type containing 12A): Zc3h12a<tm1Aki>/Zc3h12a<tm1Aki> PMID:19322177
- Timd4 (T cell immunoglobulin and mucin domain containing 4): Timd4<tm1Kuch>/Timd4<tm1Kuch> PMID:20368430
- Ptpn2 (protein tyrosine phosphatase, non-receptor type 2): Ptpn2<tm1Mtr>/Ptpn2<tm1Mtr> PMID:14726372
- Ido1 (indoleamine 2,3-dioxygenase 1): Ido1<tm1Alm>/Ido1<tm1Alm> PMID:24402311
- Clec4d (C-type lectin domain family 4, member d): Clec4d<tm1.1Cfg>/Clec4d<tm1.1Cfg> PMID:23709686
- Gpr34 (G protein-coupled receptor 34): Gpr34<tm1.1Shbg>/Gpr34<tm1.1Shbg> PMID:21097509
- Flg (filaggrin): Flg<ft>/Flg<ft> PMID:19349982
- Nlrp3 (NLR family, pyrin domain containing 3): Nlrp3<tm3.1Hhf>/Nlrp3<+> PMID:22558291
- Sesn1 (sestrin 1): Sesn1<tm1a(EUCOMM)Wtsi>/Sesn1<tm1a(EUCOMM)Wtsi> PMID:28114291
- Mir21a (microRNA 21a): Mir21a<tm1.1Mer>/Mir21a<tm1.1Mer> PMID:21849676
- Cd28 (CD28 antigen): Cd28<tm1Mak>/Cd28<tm1Mak> PMID:8808683
- Cd276 (CD276 antigen): Cd276<tm1Mak>/Cd276<tm1Mak> PMID:12925852
- Ifngr1 (interferon gamma receptor 1): Ifngr1<tm1Agt>/Ifngr1<tm1Agt> PMID:8871615; Ifngr1<tm1Agt>/Ifngr1<tm1Agt> PMID:15902435; Ifngr1<tm1Agt>/Ifngr1<tm1Agt> PMID:18552211
- Klrk1 (killer cell lectin-like receptor subfamily K, member 1): Klrk1<tm1.1Bpol>/Klrk1<tm1.1Bpol> PMID:19631564
- Pip4k2c (phosphatidylinositol-5-phosphate 4-kinase, type II, gamma): Pip4k2c<tm1b(KOMP)Wtsi>/Pip4k2c<tm1b(KOMP)Wtsi> PMID:27313209
- Il13 (interleukin 13): Il13<tm1.1Anjm>/Il13<tm1.1Anjm> PMID:9768762; Il13<tm2Anjm>/Il13<tm2Anjm> PMID:9768762; Il13<tm1.1Anjm>/Il13<tm1.1Anjm> PMID:17182558
- Prdm11 (PR domain containing 11): Prdm11<tm1.1Ahl>/Prdm11<tm1.1Ahl> PMID:26263558
- Slc33a1 (solute carrier family 33 (acetyl-CoA transporter), member 1): Slc33a1<tm1.1Lpu>/Slc33a1<+> PMID:24828632
- Il10rb (interleukin 10 receptor, beta): Il10rb<tm1Agt>/Il10rb<tm1Agt> PMID:18318596
- Rsad2 (radical S-adenosyl methionine domain containing 2): Rsad2<tm1Kchc>/Rsad2<tm1Kchc> PMID:19047684
- Mefv (Mediterranean fever): Mefv<tm5.1(MEFV)Chae>/Mefv<tm5.1(MEFV)Chae> PMID:21600797
- Tgfb1 (transforming growth factor, beta 1): Tgfb1<tm1Doe>/Tgfb1<tm1Doe> PMID:11342667
- Vipr2 (vasoactive intestinal peptide receptor 2): Vipr2<tm1Ajh>/Vipr2<tm1Ajh> PMID:11698667
- E2f1 (E2F transcription factor 1): E2f1<tm1Meg>/E2f1<tm1Meg> PMID:15470032
- 1700016L21Rik (RIKEN cDNA 1700016L21 gene): 1700016L21Rik<Tg(Itgax-HBEGF/EGFP)57Lan>/0 PMID:17911589
- Cd247 (CD247 antigen): Cd247<tm1Tks>/Cd247<tm1Tks> PMID:11123272
- Tnfaip8l2 (tumor necrosis factor, alpha-induced protein 8-like 2): Tnfaip8l2<tm1Yhcn>/Tnfaip8l2<tm1Yhcn> PMID:18455983
- Mirc33: Mirc33<tm1.1Cwh>/Mirc33<tm1.1Cwh> PMID:22772450
- Il13ra2 (interleukin 13 receptor, alpha 2): Il13ra2<tm1Gru>/Il13ra2<tm1Gru> PMID:12642602
- Rnf43 (ring finger protein 43): Rnf43<em2Mage>/Rnf43<em2Mage> PMID:30884828
- Socs2 (suppressor of cytokine signaling 2): Socs2<tm1Wehi>/Socs2<tm1Wehi> PMID:22562833
- Rhbdd3 (rhomboid domain containing 3): Rhbdd3<tm1Caox>/Rhbdd3<tm1Caox> PMID:23610400
- Gadd45b (growth arrest and DNA-damage-inducible 45 beta): Gadd45b<tm1Flv>/Gadd45b<tm1Flv> PMID:16287712
- Hif1a (hypoxia inducible factor 1, alpha subunit): Hif1a<tm1Kats>/Hif1a<tm1Kats> PMID:17015677
- Tsc22d3 (TSC22 domain family, member 3): Tsc22d3<tm1.2Efmd>/Y PMID:23335223
- Ctla4 (cytotoxic T-lymphocyte-associated protein 4): Ctla4<tm1Mak>/Ctla4<tm1Mak> PMID:18845758
- Ccr2 (C-C motif chemokine receptor 2): Ccr2<tm1Ifc>/Ccr2<tm1Ifc> PMID:10751350
- Pla2g2d (phospholipase A2, group IID): Pla2g2d<tm1.1Mhg>/Pla2g2d<tm1.1Mhg> PMID:26392224
- Stk4 (serine/threonine kinase 4): Stk4<Gt(AJ0315)Wtsi>/Stk4<Gt(AJ0315)Wtsi> PMID:19073936
- Lgals1 (lectin, galactose binding, soluble 1): Lgals1<tm1Rob>/Lgals1<tm1Rob> PMID:17589510
- Ebi3 (Epstein-Barr virus induced gene 3): Ebi3<tm1Rsb>/Ebi3<tm1Rsb> PMID:12482940; Ebi3<Gt716Lex>/Ebi3<Gt716Lex> PMID:23102608
- Dusp22 (dual specificity phosphatase 22): Dusp22<tm1Tht>/Dusp22<tm1Tht> PMID:24714587
- Mbp (myelin basic protein): Mbp<shi>/Mbp<shi> PMID:9628454
- Cd19 (CD19 antigen): Cd19<tm1Tft>/Cd19<tm1Tft> PMID:16507897
- Igha (immunoglobulin heavy constant alpha): Igha<tm1Grh>/Igha<tm1Grh> PMID:11123296
- Tnfsf13 (tumor necrosis factor (ligand) superfamily, member 13): Tnfsf13<tm1Pod>/Tnfsf13<tm1Pod> PMID:19016524
- Tnfsf10 (tumor necrosis factor (ligand) superfamily, member 10): Tnfsf10<tm1Mjs>/Tnfsf10<tm1Mjs> PMID:12577054
- Ccr4 (C-C motif chemokine receptor 4): Ccr4<tm1Pwr>/Ccr4<tm1Pwr> PMID:12154006
- Zbtb7b (zinc finger and BTB domain containing 7B): Zbtb7b<tm1Litt>/Zbtb7b<tm1.2Litt> PMID:18776905
- Vsir (V-set immunoregulatory receptor): Vsir<tm1Lex>/Vsir<tm1Lex> PMID:25964334
- B3gnt6 (UDP-GlcNAc:betaGal beta-1,3-N-acetylglucosaminyltransferase 6): B3gnt6<tm1Lx>/B3gnt6<tm1Lx> PMID:17517967
- Pdcd1lg2 (programmed cell death 1 ligand 2): Pdcd1lg2<tm2Shr>/Pdcd1lg2<tm2Shr> PMID:16606670
- Cd86 (CD86 antigen): Cd86<tm1Shr>/Cd86<tm1Shr> PMID:19050296; Cd86<tm1Shr>/Cd86<tm1Shr> PMID:10477557
- Il27 (interleukin 27): Il27<tm1Lex>/Il27<tm1Lex> PMID:22981537
- Pparg (peroxisome proliferator activated receptor gamma): Pparg<tm1Tka>/Pparg<+> PMID:10549291
- Klrc1 (killer cell lectin-like receptor subfamily C, member 1): Klrc1<tm1Mmka>/Klrc1<tm1Mmka> PMID:25251060
- Hcst (hematopoietic cell signal transducer): Hcst<tm1.1Dnax>/Hcst<tm1.1Dnax> PMID:17100879
- Sh2d1b1 (SH2 domain containing 1B1): Sh2d1b1<tm1Vei>/Sh2d1b1<tm1Vei> PMID:16127454
- Tnf (tumor necrosis factor): Tnf<tm1Ljo>/Tnf<tm1Ljo> PMID:12496444; Tnf<tm2Gkl>/Tnf<+> PMID:18250468
- Zfp683 (zinc finger protein 683): Zfp683<Gt(OST314703)Lex>/Zfp683<Gt(OST314703)Lex> PMID:22885984
- Vtcn1 (V-set domain containing T cell activation inhibitor 1): Vtcn1<tm1Mak>/Vtcn1<tm1Mak> PMID:16914726
- Il27ra (interleukin 27 receptor, alpha): Il27ra<tm1Mak>/Il27ra<tm1Mak> PMID:15004160
- Socs4 (suppressor of cytokine signaling 4): Socs4<m1Nch>/Socs4<m1Nch> PMID:24809749
- Pecam1 (platelet/endothelial cell adhesion molecule 1): Pecam1<tm1Mak>/Pecam1<tm1Mak> PMID:14613294
- Ifnb1 (interferon beta 1, fibroblast): Ifnb1<tm1Tl>/Ifnb1<tm1Tl> PMID:12707359
- Adamts2 (ADAM metallopeptidase with thrombospondin type 1 motif 2): Adamts2<tm1Prc>/Adamts2<tm1Prc> PMID:29649548
- Ccr5 (C-C motif chemokine receptor 5): Ccr5<tm1Brv>/Ccr5<tm1Brv> PMID:9558111
- Il20rb (interleukin 20 receptor beta): Il20rb<tm1Uwe>/Il20rb<tm1Uwe> PMID:19124723
- Tnfsf12 (tumor necrosis factor (ligand) superfamily, member 12): Tnfsf12<tm1Ash>/Tnfsf12<tm1Ash> PMID:16325585
- Ccr1 (C-C motif chemokine receptor 1): Ccr1<tm1Cge>/Ccr1<tm1Cge> PMID:10587518
- Lat (linker for activation of T cells): Lat<tm1.1Mal>/Lat<tm1.1Mal> PMID:12065839
- Itk (IL2 inducible T cell kinase): Itk<tm1Ljb>/Itk<tm1Ljb> PMID:16860759
- Nfil3 (nuclear factor, interleukin 3, regulated): Nfil3<tm1Pbro>/Nfil3<tm1Pbro> PMID:24442434
- Muc2 (mucin 2): Muc2<wnn>/Muc2<wnn> PMID:18318598; Muc2<eey>/Muc2<eey> PMID:18318598
- Mark2 (MAP/microtubule affinity regulating kinase 2): Mark2<tm1Hpw>/Mark2<tm1Hpw> PMID:11287624
- Mmp9 (matrix metallopeptidase 9): Mmp9<tm1Tvu>/Mmp9<tm1Tvu> PMID:14764732
- Il21r (interleukin 21 receptor): Il21r<tm1Day>/Il21r<tm1Day> PMID:11970879
- Clec4n (C-type lectin domain family 4, member n): Clec4n<tm1.2Mgne>/Clec4n<tm1.2Mgne> PMID:24343653
- Dmd (dystrophin, muscular dystrophy): Dmd<mdx>/Dmd<mdx> PMID:19451692; Dmd<mdx>/Y PMID:19451692
- Dtx1 (deltex 1, E3 ubiquitin ligase): Dtx1<tm1.2Mzl>/Dtx1<tm1.2Mzl> PMID:19592273
- Stx11 (syntaxin 11): Stx11<tm1Bupa>/Stx11<tm1Bupa> PMID:23042080
- Clnk (cytokine-dependent hematopoietic cell linker): Clnk<tm1Rygo>/Clnk<tm1Rygo> PMID:18203684
- Pilrb1 (paired immunoglobin-like type 2 receptor beta 1): Pilrb1<tm1Pgh>/Pilrb1<tm1Pgh> PMID:20065029
- Nos2 (nitric oxide synthase 2, inducible): Nos2<tm1Liew>/Nos2<tm1Liew> PMID:7539113; Nos2<tm1Mrl>/Nos2<tm1Mrl> PMID:9886418
- Sit1 (suppression inducing transmembrane adaptor 1): Sit1<tm1Lsmn>/Sit1<tm1Lsmn> PMID:16107703
- Stat6 (signal transducer and activator of transcription 6): Stat6<tm1Gru>/Stat6<tm1Gru> PMID:12441072; Stat6<tm1Jni>/Stat6<tm1Jni> PMID:15721841
- Icosl (icos ligand): Icosl<tm1Kplm>/Icosl<tm1Kplm> PMID:12714510
- Il4 (interleukin 4): Il4<tm2Nnt>/Il4<tm2Nnt> PMID:17182558; Il4<tm1Nnt>/Il4<tm1Nnt> PMID:10878379
- Tslp (thymic stromal lymphopoietin): Tslp<tm1(KOMP)Vlcg>/Tslp<tm1(KOMP)Vlcg> PMID:22585305
- Il6st (interleukin 6 signal transducer): Il6st<tm1Thir>/Il6st<tm1Thir> PMID:10661409
- Cimap2 (ciliary microtubule associated protein 2): Cimap2<Retro>/Cimap2<Retro> PMID:25883318
- Casp12 (caspase 12): Casp12<tm1Dwni>/Casp12<tm1Dwni> PMID:16625199
- Prf1 (perforin 1 (pore forming protein)): Prf1<tm1Clrk>/Prf1<tm1Clrk> PMID:11559824
- Stk17b (serine/threonine kinase 17b (apoptosis-inducing)): Stk17b<tm1Hed>/Stk17b<tm1Hed> PMID:15589167
- Mir125a (microRNA 125a): Mir125a<tm1Smoc>/Mir125a<tm1Smoc> PMID:25963922
- Pdlim2 (PDZ and LIM domain 2): Pdlim2<tm1Gru>/Pdlim2<tm1Gru> PMID:15963787
- Il5 (interleukin 5): Il5<tm1Kopf>/Il5<tm1Kopf> PMID:16495517
- Cd274 (CD274 antigen): Cd274<tm1Shr>/Cd274<tm1Shr> PMID:16606670; Cd274<tm1Lpc>/Cd274<tm1Lpc> PMID:21061440
- Itgb2 (integrin beta 2): Itgb2<tm1Bay>/Itgb2<tm1Bay> PMID:14634077
- Sstr4 (somatostatin receptor 4): Sstr4<tm1Szo>/Sstr4<tm1Szo> PMID:19622729
- Timd2 (T cell immunoglobulin and mucin domain containing 2): Timd2<tm1(GAL4)Pdre>/Timd2<tm1(GAL4)Pdre> PMID:16982865
- Ccr6 (C-C motif chemokine receptor 6): Ccr6<tm1(EGFP)Irw>/Ccr6<tm1(EGFP)Irw> PMID:18258848
- Rnf128 (ring finger protein 128): Rnf128<tm1.1Flv>/Rnf128<tm1.1Flv> PMID:19805371; Rnf128<tm1.1Flv>/Y PMID:19805371; Rnf128<tm1Cdon>/Rnf128<tm1Cdon> PMID:20493730
- Il10 (interleukin 10): Il10<tm1Cgn>/Il10<tm1Cgn> PMID:8402911
- Gnai2 (G protein subunit alpha i2): Gnai2<tm1Lbi>/Gnai2<tm1Lbi> PMID:8613481
- Rnf20 (ring finger protein 20): Rnf20<Gt(RRJ249)Byg>/Rnf20<+> PMID:26854224
- Tnfrsf21 (tumor necrosis factor receptor superfamily, member 21): Tnfrsf21<tm1Vmd>/Tnfrsf21<tm1Vmd> PMID:11714751
- Comt (catechol-O-methyltransferase): Comt<tm1Kara>/Comt<tm1Kara> PMID:18469803
- Tcra (T cell receptor alpha chain): Tcra<Ln1Ogu>/Tcra<+> PMID:17785826
- Il19 (interleukin 19): Il19<tm2Vlcg>/Il19<tm2Vlcg> PMID:25794104
- Trim27 (tripartite motif-containing 27): Trim27<Gt(345D11)Cmhd>/Trim27<Gt(345D11)Cmhd> PMID:22128329
- Mst1r (macrophage stimulating 1 receptor (c-met-related tyrosine kinase)): Mst1r<tm2(Mst1r*)Sew>/Mst1r<tm2(Mst1r*)Sew> PMID:17008558
- Pdcd1 (programmed cell death 1): Pdcd1<tm1Hon>/Pdcd1<tm1Hon> PMID:25964334

Identifier: MP:0008566
Synonyms: increased gamma-IFN secretion; increased gamma-interferon secretion; increased IFN-gamma secretion; increased interferon type II secretion
Parent terms: is a abnormal interferon-gamma secretion
